microRNA set: Prdm12
Species: Mus musculus
Database: miEAA, miRTarBase mature

microRNAs (5):
- mmu-miR-466k
- mmu-miR-466d-5p
- mmu-miR-1843b-5p
- mmu-miR-466l-5p
- mmu-miR-466i-5p
